GDP biosynthetic process
Drosophila melanogaster, Gene Ontology annotations

The chemical reactions and pathways resulting in the formation of GDP, guanosine 5'-diphosphate.

Identifier: GO:0046711
Synonyms: GDP anabolism; GDP biosynthesis; GDP formation; GDP synthesis
Parent terms: is a purine ribonucleotide biosynthetic process; is a purine ribonucleoside diphosphate biosynthetic process; is a GDP metabolic process
Aspect: biological process
Evidence codes: IBA biological aspect of ancestor

Genes annotated directly (1):
- CG11811 (uncharacterized protein): involved in, IBA
